Organism: Homo sapiens
Source: Harmonizome dataset NURSA Protein Complexes
Set type: protein complex
Association: protein-protein complex associations by identification of protein in complex recovered using IP-MS
Measurement: protein complex by immuno-precipitation followed by mass spectrometry

Genes (172):
ABCF1, ACIN1, ACTG1, AEN, AHNAK, ANLN, AQR, ARFGAP3, ARHGAP9, ARHGEF2, CASP14, CCNK, CCNL1, CCNL2, CCT4, CDC37, CDC5L, CDK11A, CDK11B, CDK12, CDK9, CELF1, CHD4, CHD8, CPSF6,
CSNK2A1, CSNK2A2, CSNK2B, DCD, DDX17, DDX39A, DDX3Y, DDX46, DHX15, DIDO1, DNAH1, DSP, DYNC1H1, DYNC1LI1, DYNC1LI2, EEF1A1, EEF1A2, EIF4A3, FLNA, FNBP4, GPATCH8, GTF2I, H2AC7, H2AZ2, HDAC2,
HLTF, HNRNPA1, HNRNPAB, HNRNPK, HNRNPM, HNRNPU, HRNR, HSP90AA1, HSP90AB1, HSP90B1, HSPA1B, HSPA1L, HSPA2, HSPA5, HSPA6, HSPA8, HSPD1, IQGAP1, KPNA2, LARP7, LUC7L2, LUC7L3, MAD1L1, MATR3, MSH2,
MSH6, MVP, NCBP1, NCOR2, NOLC1, NONO, NUDT5, NUMA1, PABPC3, PABPC4, PARP1, PARP4, PAXBP1, PBRM1, PCBP1, PCBP2, PCBP3, PLRG1, POLR1A, POLR1B, PPP1R10, PRKDC, PRPF19, PRPF40A, PTBP1,
PUF60, RAVER1, RBBP4, RBM15, RBM25, RBM39, RFC1, RFC3, RFC4, RIF1, RNPS1, RPS18, RPS4Y1, RPS8, RUVBL2, S100A9, SAP30BP, SCAF11, SF3A1, SF3B3, SFN, SFPQ, SFSWAP, SLTM, SMARCA5,
SMARCC2, SNRNP200, SNRNP70, SNRPA, SNRPA1, SNRPD2, SNRPD3, SNRPE, SNW1, SPTAN1, SPTBN1, SRRM1, SRRM2, SRRT, SRSF1, SRSF10, SRSF3, SRSF5, SRSF6, SRSF7, SRSF9, TARDBP, TCOF1, TFG, TFIP11,
THRAP3, TMPO, TOP2A, TOX4, TP53BP1, TPR, TRA2B, TRIM28, TUBA1C, TUBA3E, TUBB, TUBB2A, TUBB3, TUBB4B, TUBB6, TUBB7P, U2AF1, U2AF2, UBA52, WTAP, YBX1, ZC3H18

Gene list: BL1575 (CDC2L6)
